DisGeNET Gene-Disease Associations
Organism: Homo sapiens
Source: Harmonizome
Gene-disease associations sourced from curated repositories, GWAS catalogues, animal models and the scientific literature

## Duane Retraction Syndrome 3 With Or Without Deafness
Genes: MAFB

## Lip And Oral Cavity Squamous Cell Carcinoma
Genes: CCL2

## Triple Vessel Disease Of The Heart
Genes: PCSK9

## Hereditary Gastrointestinal Stromal Tumor
Genes: KIT, PDGFRA

## Gastrointestinal Stromal Tumor, Familial
Genes: KIT

## Ileal Stenosis
Genes: NOD2

## Chromosome 15Q14 Deletion Syndrome
Genes: MEIS2

## Knuckle Pads, Leuconychia And Sensorineural Deafness
Genes: GJB2

## Hymenolepiasis
A parasitic helminthiasis infectious disease that involves infection of the bowel by Hymenolepis nana or Hymenolepis diminuta. The symptoms include diarrhea, gastrointestinal discomfort, itchy anus, poor appetite and weakness. (Human Disease Ontology, DOID_10074)
Genes: MT-CO1

## Wegener'S Granuloma
Genes: PRTN3

## Adult T-Cell Lymphoma/Leukaemia Recurrent
Genes: CCR4

## Reticulohistiocytic Granuloma
Genes: BRAF

## Hyperkalemic Distal Renal Tubular Acidosis
Genes: SCNN1G

## Juvenile Gm 2 Gangliosidosis
Genes: HEXA

## Giant Pigmented Hairy Nevus
Genes: HRAS, MAP2K7, MC1R, NRAS, RAF1

## Fatty Acid Hydroxylase-Associated Neurodegeneration
Genes: COASY, FA2H

## Jejunal Atresia With Microcephaly And Ocular Anomalies
Genes: CENPF

## Malaria, Cerebral, Susceptibility To (Finding)
Genes: ICAM1

## Chromosome 2Q32-Q33 Deletion Syndrome
Genes: LTF, SATB2

## Primary Serous Papillary Carcinoma Of Peritoneum
Genes: BRCA1, BRCA2

## Chromosome 1P32-P31 Deletion Syndrome
Genes: NFIA

## Acute Hemorrhagic Ulcer Of Rectum
Genes: ALB

## Adrenal Insufficiency, Nr5A1-Related
Genes: NR5A1

## Adult Nodular Sclerosis Classical Hodgkin Lymphoma
Genes: RIGI

## Abnormality Of The Pancreatic Islet Cells
An abnormality of the islet of Langerhans, i.e., of the regions of the pancreas that contain its endocrine cells. These are the alpha cells, which produce glucagon, the beta cells, which produce insulin and amylin, the delta cells, which produce somatostatin, the PP cells, which produce pancreatic polypeptide, and the epsilon cells, which produce ghrelin. (Human Phenotype Ontology, HP_0006476)
Genes: ABCC8, KCNJ11, MEN1, PLAGL1, ZFP57

## Juvenile Nephropathic Cystinosis (Disorder)
Genes: CTNS, FARP2

## 6Q24-Related Transient Neonatal Diabetes Mellitus
Genes: PLAGL1

## Autosomal Recessive Myogenic Arthrogryposis Multiplex Congenita
Genes: SYNE1

## Long Chain/Very Long Chain Acyl Coa Dehydrogenase Deficiency
Genes: SIRT3

## Dysexecutive Syndrome
Genes: APOE, C9orf72, PSEN1, SOD1, TPSG1

